NEK6 (NIMA related kinase 6)
Homo sapiens, KEA3, Cheng.PPI library

Content: binding partners compiled by Cheng and colleagues

Interacting proteins (52):
- AHSA1 (activator of HSP90 ATPase activity 1)
- ARRB1 (arrestin beta 1)
- CCAR2 (cell cycle and apoptosis regulator 2)
- CCDC85B (coiled-coil domain containing 85B)
- CDC37 (cell division cycle 37, HSP90 cochaperone)
- CDK7 (cyclin dependent kinase 7)
- COPG2 (coat protein complex I subunit gamma 2)
- DNAAF5 (dynein axonemal assembly factor 5)
- DYNLL1 (dynein light chain LC8-type 1)
- EML2 (EMAP like 2)
- EML3 (EMAP like 3)
- EML4 (EMAP like 4)
- FANCI (FA complementation group I)
- GCN1 (GCN1 activator of EIF2AK4)
- HACD3 (3-hydroxyacyl-CoA dehydratase 3)
- IPO4 (importin 4)
- KCTD5 (potassium channel tetramerization domain containing 5)
- KDELR1 (KDEL endoplasmic reticulum protein retention receptor 1)
- LRPPRC (leucine rich pentatricopeptide repeat containing)
- MCM7 (minichromosome maintenance complex component 7)
- MTHFD1L (methylenetetrahydrofolate dehydrogenase (NADP+ dependent) 1 like)
- MYO1A (myosin IA)
- MYO1C (myosin IC)
- NCAPD2 (non-SMC condensin I complex subunit D2)
- NCAPG2 (non-SMC condensin II complex subunit G2)
- NECAB2 (N-terminal EF-hand calcium binding protein 2)
- NEK7 (NIMA related kinase 7)
- NEK9 (NIMA related kinase 9)
- NSF (N-ethylmaleimide sensitive factor, vesicle fusing ATPase)
- NUP93 (nucleoporin 93)
- PAK6 (p21 (RAC1) activated kinase 6)
- PCID2 (PCI domain containing 2)
- PIN1 (peptidylprolyl cis/trans isomerase, NIMA-interacting 1)
- PSMD2 (proteasome 26S subunit ubiquitin receptor, non-ATPase 2)
- RBL1 (RB transcriptional corepressor like 1)
- RPS6KB1 (ribosomal protein S6 kinase B1)
- RUVBL2 (RuvB like AAA ATPase 2)
- SGK1 (serum/glucocorticoid regulated kinase 1)
- SLC1A5 (solute carrier family 1 member 5)
- SLC3A2 (solute carrier family 3 member 2)
- SMAD4 (SMAD family member 4)
- SMC1A (structural maintenance of chromosomes 1A)
- SMC2 (structural maintenance of chromosomes 2)
- SMC3 (structural maintenance of chromosomes 3)
- SMURF2 (SMAD specific E3 ubiquitin protein ligase 2)
- SURF4 (surfeit 4)
- TGFBR1 (transforming growth factor beta receptor 1)
- TNPO3 (transportin 3)
- UCK2 (uridine-cytidine kinase 2)
- USP9X (ubiquitin specific peptidase 9 X-linked)
- WEE1 (WEE1 G2 checkpoint kinase)
- XPO5 (exportin 5)
